deoxyribonucleoside monophosphate metabolic process
Homo sapiens, Harmonizome dataset GO Biological Process Annotations

The chemical reactions and pathways involving a deoxyribonucleoside monophosphate, a compound consisting of a nucleobase linked to a deoxyribose sugar esterified with phosphate on the sugar. (Gene Ontology, GO_0009162)

Link: http://amigo.geneontology.org/amigo/term/GO:0009162
Set type: biological process
Association: gene-biological process associations from curated gene annotations
Measurement: association by literature curation

Genes (9):
- TK2 (thymidine kinase 2)
- TK1 (thymidine kinase 1)
- GUK1 (guanylate kinase 1)
- DGUOK (deoxyguanosine kinase)
- DCK (deoxycytidine kinase)
- DNPH1 (2'-deoxynucleoside 5'-phosphate N-hydrolase 1)
- DUT (deoxyuridine triphosphatase)
- NT5M (5',3'-nucleotidase, mitochondrial)
- TYMS (thymidylate synthetase)
